Organism: Homo sapiens
Source: Enrichr library Rare Diseases AutoRIF ARCHS4 Predictions
Set type: genes associated with a disease
Resource: https://amp.pharm.mssm.edu/geneshot/

Genes (200):
ABCD1, ACOD1, ACP2, ACP5, ACSL1, ADORA2A, ADPRH, AMPD3, APOA5, APOC1, AQP9, ARG1, ARHGAP31, ARHGEF11, ATF5, BCL3, C1QA, C1QC, C2, C3AR1, C8A, C8B, C9, CAPG, CASP5,
CCL3L3, CCR1, CCR5, CCRL2, CD14, CD163, CD274, CD4, CD40, CD68, CEBPB, CFB, CFHR5, CH507-9B2.1, CHMP4B, CLCF1, COXFA4L3, CREG1, CSF1R, CTSA, CTSB, CTSD, CTSH, CTSL, CTSZ,
CXCL16, CXCL3, CYP27A1, CYP2C9, CYP2E1, DHX58, DRAM1, EHD1, ELF4, ELL, EMILIN2, F9, FCER1G, FCGRT, FLVCR2, FOLR2, FOSL2, FTH1, FTL, FURIN, GAA, GBP2, GM2A, GPR132, GPR84,
GRAMD1A, GRINA, GRN, HCK, HELZ2, HEXB, ICAM1, IER3, IFI30, IFNGR2, IL10, IL10RA, IL15RA, IL1B, IL1RN, IL27, INSIG1, IRAK2, IRF5, ITIH1, ITIH4, KMO, LACTB, LAMP1, LAP3,
LGALS9, LGMN, LHFPL2, LILRB1, LILRB2, LILRB4, LILRB5, LITAF, MAN2B1, MAP2K3, MAPKAPK2, MAT1A, MBL2, METRNL, MGAT1, MMP19, MMP9, MOB3C, MSC, MYO9B, NEURL3, NFKB1, NFKB2, NFKBIE, NINJ1,
NIPAL4, NPC2, NPL, NR1H3, NUCB1, OASL, OGFR, ORM2, OSCAR, OSGIN1, PFKFB3, PIK3AP1, PIK3R5, PILRA, PIM3, PLAUR, PLEKHM2, PLEKHO2, PLG, PPIF, PRKCD, PSAP, PTPN1, RAB20, RAB7B,
RELB, RIPK1, RNASE1, RNF19B, RP5-966M1.6, SBNO2, SDS, SIGLEC1, SIGLEC9, SIRPA, SLAMF1, SLAMF7, SLC15A3, SLC22A1, SLC2A6, SLC43A2, SLC43A3, SLCO2B1, SOCS1, SOCS3, SOD2, SPHK1, SPSB1, SQOR, SRC,
STAB1, STX11, TCIRG1, TICAM1, TMBIM1, TMEM127, TMEM51, TNF, TNFAIP2, TNFRSF14, TNFRSF1B, TNIP1, TOM1, TPP1, TRAF1, TRIM25, TRIP10, TSPAN33, TYMP, TYROBP, UNC93B1, USP12, VSIG4, XXBAC-BPG116M5.17, ZC3H12A

Gene list: Cholera
